Organism: Mus musculus
Source: miEAA, miRTarBase mature

microRNAs (4):
mmu-miR-129-5p mmu-miR-136-5p mmu-miR-1930-5p mmu-miR-5101

microRNA set: Esp6
